Organism: Homo sapiens
Source: miEAA, NPInter precursor

microRNAs (5):
hsa-mir-1301, hsa-mir-210, hsa-mir-222, hsa-mir-24-1, hsa-mir-320a

microRNA set: MDH2
